Organism: Gallus gallus
Source: Gene Ontology annotations
Aspect: biological process
Evidence codes: IBA biological aspect of ancestor; IEA electronic annotation; ISS sequence or structural similarity

Genes annotated directly (3):
- PCK1 (phosphoenolpyruvate carboxykinase 1): involved in, IEA
- TKT (transketolase): involved in, IEA
- TPI1 (triosephosphate isomerase 1): involved in, ISS; IBA; IEA

GO term: glyceraldehyde-3-phosphate biosynthetic process
The chemical reactions and pathways resulting in the formation of glyceraldehyde-3-phosphate, an important intermediate in glycolysis.
Identifier: GO:0046166
Synonyms: glyceraldehyde 3-phosphate biosynthesis; glyceraldehyde 3-phosphate biosynthetic process; glyceraldehyde-3-phosphate anabolism; glyceraldehyde-3-phosphate biosynthesis; glyceraldehyde-3-phosphate formation; glyceraldehyde-3-phosphate synthesis
Parent terms: is a glyceraldehyde-3-phosphate metabolic process; is a aldehyde biosynthetic process; is a organophosphate biosynthetic process; is a carbohydrate derivative biosynthetic process
